Organism: Drosophila melanogaster
Source: Alliance of Genome Resources disease annotations
Evidence codes: IEA electronic annotation

Associated genes (1):
- bt (bent): implicated via orthology, IEA based on TTN (Hsa)

Disease: myofibrillar myopathy 9
A myofibrillar myopathy characterized by adult onset of slowly progressive muscle weakness involving the diaphragm and resulting in respiratory insufficiency that has material basis in heterozygous mutation in the TTN gene on chromosome 2q31.
Identifier: DOID:0111188
Synonyms: distal myopathy with early respiratory failure, autosomal dominant; Edstrom Myopathy; hereditary inclusion body myopathy with early respiratory failure; Hereditary Myopathy with Early Respiratory Failure; HIBM-ERF; HMERF
Parent terms: is a myofibrillar myopathy; is a respiratory failure; is a distal myopathy
